regulation of G protein-coupled receptor signaling pathway
Danio rerio, Gene Ontology annotations

Any process that modulates the frequency, rate or extent of G protein-coupled receptor signaling pathway.

Identifier: GO:0008277
Synonyms: regulation of G protein coupled receptor protein signaling pathway; regulation of G protein coupled receptor protein signalling pathway; regulation of G-protein coupled receptor protein signaling pathway; regulation of G-protein coupled receptor protein signalling pathway; regulation of G-protein-coupled receptor protein signalling pathway; regulation of GPCR protein signaling pathway
Parent terms: is a regulation of signal transduction
Regulates: regulates G protein-coupled receptor signaling pathway
Child terms with annotated genes: negative regulation of G protein-coupled receptor signaling pathway (15); positive regulation of G protein-coupled receptor signaling pathway (5); regulation of dopamine receptor signaling pathway (2); regulation of adenosine receptor signaling pathway (1); regulation of adenylate cyclase-activating G protein-coupled receptor signaling pathway (6)
Aspect: biological process
Evidence codes: IBA biological aspect of ancestor; IEA electronic annotation; ISS sequence or structural similarity

Genes annotated directly (2):
- usp33 (ubiquitin specific peptidase 33): involved in, ISS; IBA
- usp20 (ubiquitin specific peptidase 20): involved in, ISS; IBA

Genes annotated directly: involved in, IEA (10):
- arrb2a (arrestin, beta 2a)
- pdca (phosducin a)
- pdcb (phosducin b)
- pdcl (phosducin-like)
- rgs11 (regulator of G protein signaling 11)
- rgs7a (regulator of G protein signaling 7a)
- rgs7b (regulator of G protein signaling 7b)
- rgs9a (regulator of G protein signaling 9a)
- rgs9b (regulator of G protein signaling 9b)
- si:ch73-193i22.1 (si:ch73-193i22.1)

Genes annotated directly: involved in, IBA (7):
zdhhc7, git1, rgs12b, zdhhc3a, rgs14a, kctd12b, rgs12a

Further genes annotated to more specific terms (19):
ada, crtc3, drd3, grk3, mrap, mrap2a, mrap2b, nme3, npy, prkcbb, rgs1, rgs17, rgs18, rgs19, rgs2, rgs8, rln3b, si:ch211-196h16.12, slc39a14
